Disease: peroxisome biogenesis disorder 14B
Species: Danio rerio
Database: Alliance of Genome Resources disease annotations
Description: A peroxisome biogenesis disorder that is characterized clinically by mild intellectual disability, congenital cataracts, progressive hearing loss, and polyneuropathy and that has material basis in homozygous mutation in the PEX11B gene on chromosome 1q21.
Identifier: DOID:0081274
Synonyms: PEX11B-RELATED CONDITION; PEX14B
Parent terms: is a autosomal recessive disease; is a Peroxisome Biogenesis Disorder, Complementation Group 14
Evidence codes: IEA electronic annotation

Associated genes (1):
- pex11b (peroxisomal biogenesis factor 11 beta): implicated via orthology, IEA based on PEX11B (Hsa)
